Relations of Homo sapiens C10orf67 in MSigDB transcription factor motif sets, through Pathway Commons

C10orf67 has its expression controlled by RFX1; TCF3.